# racemase and epimerase activity, acting on carbohydrates and derivatives

Organism: Escherichia coli K-12
Source: Gene Ontology annotations
Aspect: molecular function
Evidence codes: IBA biological aspect of ancestor; IDA direct assay; IEA electronic annotation; RCA reviewed computational analysis

Catalysis of a reaction that alters the configuration of one or more chiral centers in a carbohydrate molecule.

Genes annotated directly (8):
- nanQ (N-acetylneuraminate anomerase): enables, IDA PMID:33895133
- nanM (N-acetylneuraminate mutarotase): enables, IDA PMID:18063573; IEA
- ycjR (3-dehydro-D-guloside 4-epimerase): enables, IDA PMID:30742415
- fucU (L-fucose mutarotase): enables, IDA PMID:15060078; IBA
- galE (UDP-glucose 4-epimerase): enables, IDA PMID:1821806
- yphB (putative aldose 1-epimerase YphB): enables, RCA PMID:29535276
- frlC (fructoselysine 3-epimerase): enables, IDA PMID:14641112
- rhaM (L-rhamnose mutarotase): enables, IEA; IBA

Genes annotated directly: enables, IEA (4):
nanE, sgcE, alsE, rpe

Further genes annotated to more specific terms (11):
araD, galM, rfaD, rfbC, sgbE, sgbU, ulaE, ulaF, wecB, yeaD, yihR

Identifier: GO:0016857
Parent terms: is a racemase and epimerase activity
Child terms with annotated genes: UDP-glucose 4-epimerase activity (1); aldose 1-epimerase activity (3); D-ribulose-phosphate 3-epimerase activity (3); ADP-glyceromanno-heptose 6-epimerase activity (1); L-ribulose-phosphate 4-epimerase activity (3); UDP-N-acetylglucosamine 2-epimerase activity (1); dTDP-4-dehydrorhamnose 3,5-epimerase activity (1); L-ribulose-5-phosphate 3-epimerase activity (2); allulose 6-phosphate 3-epimerase activity (1); L-fucose mutarotase activity (1); N-acylglucosamine-6-phosphate 2-epimerase activity (1); glucose-6-phosphate 1-epimerase activity (1); L-rhamnose mutarotase activity (1)
